# anaphase-promoting complex-dependent catabolic process

Organism: Arabidopsis thaliana
Source: Gene Ontology annotations
Aspect: biological process
Evidence codes: IBA biological aspect of ancestor; IEA electronic annotation

The chemical reactions and pathways resulting in the breakdown of a protein or peptide by hydrolysis of its peptide bonds, initiated by the covalent attachment of ubiquitin, with ubiquitin-protein ligation catalyzed by the anaphase-promoting complex, and mediated by the proteasome.

Genes annotated directly (4):
- AT5G26640 (anaphase-promoting complex subunit 11 RING-H2 finger protein): involved in, IEA
- APC10 (anaphase promoting complex 10): involved in, IEA; IBA
- APC4 (Transducin/WD40 repeat-like superfamily protein): involved in, IEA; IBA
- APC11 (anaphase-promoting complex/cyclosome 11): involved in, IEA

Genes annotated directly: involved in, IBA (17):
AT1G06590, UBC20, CDC27a, CDC20.3, AT5G27945, FZR3, UBC19, CDC20.5, HBT, CDC20.1, APC8, CDC20.2, EMB2771, CCS52A2, FZR2, APC6, CDC20.4

Identifier: GO:0031145
Synonyms: anaphase-promoting complex-dependent proteasomal ubiquitin-dependent protein breakdown; anaphase-promoting complex-dependent proteasomal ubiquitin-dependent protein catabolic process; anaphase-promoting complex-dependent proteasomal ubiquitin-dependent protein catabolism; anaphase-promoting complex-dependent proteasomal ubiquitin-dependent protein degradation; APC-dependent proteasomal ubiquitin-dependent protein catabolic process; APC-dependent proteasomal ubiquitin-dependent protein catabolism
Parent terms: is a proteasome-mediated ubiquitin-dependent protein catabolic process
